Organism: Homo sapiens
Source: MSigDB 2026.2.Hs, GO cellular component

Members (6):
EDN1, VWF, ECE1, CRACR2A, UNC13D, APOLD1

Gene set: GOCC_WEIBEL_PALADE_BODY
Weibel-Palade body
Exact source: GO:0033093
